PLRG1
Homo sapiens, miEAA, NPInter mature

microRNAs (4):
- hsa-miR-145-3p
- hsa-miR-18b-5p
- hsa-miR-22-3p
- hsa-miR-5195-3p
